# TNF-alpha NF-kB Signaling Pathway WP1369

Organism: Danio rerio
Source: FishEnrichr library WikiPathways 2018
Set type: genes taking part in a curated pathway

Genes (91):
actl6a, akt2, bag4, bcl3, bcl7a, birc2, casp10, casp8ap2, cav1, commd1, cradd, csnk2b, cul1a, cyld, dcaf7, dpf2, eif4a3, faf1, fancd2, fbl, fkbp5, flna, g3bp2a, gsk3ba, hdac1,
hdac6, hsp90aa1.2, hsp90ab1, hspb1, ikbkb, ikbke, ikbkg, kcnq1.1, kpna2, kpna3, kpna6, lrpprc, map2k5, map3k2, map3k3, map3k8, mark2a, nfkb1, nfkb2, nfkbie, nfkbiz, nkiras1, pfdn2, polr1a, polr1e,
polr2l, ppp1r13l, ppp2cab, prkacaa, psmb5, psmd12, psmd13, ptk2ab, ptpn11a, rack1, rela, ripk2, ripk3, rpl30, rpl4, rpl6, rpl8, rps11, rps13, rps6ka5, rps6kb1b, smarca4a, smarcc1a, src, stat1a,
tab1, tab2, tab3, tbk1, tnfrsf1a, tradd, traf1, traf3, traf4a, traf5, traf6, ube2d2l, ube2ib, ywhae1, ywhah, zfand5a
